# ELF3 (E74 like ETS transcription factor 3)

Organism: Homo sapiens
Source: ChEA3 tissue library, liver
Content: genes co-expressed with the factor in samples of this tissue

Co-expressed genes (300):
CAPN8, KRT15, KLK6, EPS8L1, BICDL2, DMBT1, ITGB4, PIP, SERPINB3, OLFM4, NMUR2, KRT16P6, APLP1, ADGRF1, HLA-K, LAD1, EHF, TSPAN15, MST1R, ADORA1, PGLYRP4, CHST4, PLEKHS1, KRT19, HLA-J,
TJP3, TRIM31, ABHD11, TTLL6, KRT16, CCL28, SMPD3, PRSS8, LIF, SERPINB4, PRR15L, SGPP2, B3GNT3, TMEM61, TNFSF15, CCDC33, RNASE7, SYNGR2, DOK7, S100A7, UBE2D3P4, TMC4, B3GALT5, OR4S2, FA2H,
KLK11, TMEM265, DTX2, SERPINB7, RASSF7, HS3ST1, HCG4B, SLC44A4, CXCL1, CYP24A1, TNFRSF11A, ELMO3, ARRDC1, SDCBP2, USP54, NPDC1, TMPRSS4, LLGL2, ADAM28, SH2D3A, COXFA4L3, GCNT3, TMEM151A, RP11-347C12.3, PGAP4,
INAVA, SPRR1B, RIPK4, TSPAN1, ITGA3, GJB4, MICALL2, MYO15B, KRT16P2, SPINT2, SRD5A3, SMIM22, MOB1AP1, RHPN2, SLC6A14, DDR1, TRIM46, RP11-776A13.4, KRT6B, LPCAT4, HID1, CLDN4, SLCO4A1, SLC28A3, ADAP1,
TMEM102, CIB1, KLK10, PPP1R14D, SEMA4B, RAB25, EFNB1, IQANK1, VILL, SERINC2, CEACAM5, GPA33, SLC52A3, SACK1E, CARNS1, TTC22, TMBIM1, CLDN7, MEGF6, SDR16C5, RHBDL2, CPNE7, COX6B2, LCN2, RP11-126O22.6,
EGLN3, SMPDL3B, MANSC1, MMP28, SSH3, ID1, PSMD10P2, MALL, PRSS3, CORO2A, TACSTD2, TMEM54, CCNO, GIPC1, SMIM31, FUT3, FAM3D, SFTA2, FAM177B, RP11-566K11.2, RP11-380D15.2, TMEM139, MISP, ARL14, CDH3,
CCDC9B, RP11-515E23.1, RALGPS1, ALS2CL, POF1B, TFF2, RPL23AP1, PLA2G4E, CRACR2B, TGFA, AP1S3, CKMT1B, TSPAN8, GPR35, LEMD1, DENND6B, KRT8P9, VSIG1, S100A11, OBP2B, PLPP2, EPS8L3, ANXA2P3, EFNA3, KRT8P46,
MTMR11, RNF39, EPN3, BPIFB1, KRT8P23, SLC75A1, PLXNB2, PTK6, CHMP4C, ERN2, KRT8P5, AGR2, SPRR3, RPS9P1, DEFB123, TSPAN3, IL20RA, CRCT1, HMGN2P46, TUBAL3, RP13-104F24.1, P4HTM, CLTB, TNFRSF21, PHGR1,
DGKA, KRT16P4, AP003419.11, HLA-H, TSPO, RABL2B, FUT2, ZPLD1, RHEX, KRT19P1, B3GNT7, OR7E14P, MFSD6, BIK, ILDR1, RP11-309L24.4, SLC50A1, SLX1B, MAL2, OSBPL7, ATP13A2, KDF1, IQCE, RP13-104F24.3, PTPRR,
FER1L6, RAB1B, GDE1, KRTCAP3, LGALS3, CKMT1A, SELENOW, SERPINB1, ANXA4, ANKRD22, FAM153A, PHLDA2, ELOVL1, AP1M2, CEACAMP1, OFD1P15Y, FXYD3, KRT8P17, RHOF, BP-21264C1.1, KRT8P20, WNT10A, SERPINB6, KRT8, INF2,
MMP7, KRT18, GIPR, GRM5, FAM153CP, KRT8P18, UPK3B, CEACAM6, RAC1P2, ACTBP9, SLC9A2, KRT8P14, OTOP3, WNT7A, SRI, KRT8P3, CDC50B, CYSTM1, CTB-102L5.4, KRT8P1, KRT8P13, MKRN2OS, MYL12AP1, YWHAZP6, PSCA,
CTSE, GLB1L2, RNF223, VSIG2, WNT7B, EPHB6, SLC37A1, KRT18P12, B3GNT6, RP11-260N14.1, MYL12B, GALNT3, USH1C, ACTG1P1, TMEM45B, EIF4A2P3, KRT8P43, FGF19, ANXA3, ADAM15, ACTG1P12, MPRIP, AC025335.1, UNC93B6, CBLC
